flippase activity
Bos taurus, Gene Ontology annotations

Catalysis of the movement of lipids from the exoplasmic to the cytosolic leaflet of a membrane, using energy from the hydrolysis of ATP.

Identifier: GO:0140327
Synonyms: flippase activity (exoplasmic to cytosolic leaflet)
Parent terms: is a ATPase-coupled intramembrane lipid carrier activity
Child terms with annotated genes: aminophospholipid flippase activity (5); glycerophospholipid flippase activity (10); N-retinylidene-phosphatidylethanolamine flippase activity (1); glycosylceramide flippase activity (3)
Aspect: molecular function
Evidence codes: IEA electronic annotation

Genes annotated directly (3):
- ABCA4 (ATP binding cassette subfamily A member 4): enables, IEA
- ATP8B1 (ATPase phospholipid transporting 8B1): enables, IEA
- LOC516849 (phospholipid-transporting ATPase FetA): enables, IEA

Further genes annotated to more specific terms (9):
ATP10D ATP8B2 CDC50B ATP8A1 ATP10A ATP11A ABCA3 ATP10B ATP8A2
